microRNA set: GO0033627 cell adhesion mediated by integrin
Species: Homo sapiens
Database: miEAA, miRWalk GO mature

microRNAs (22):
hsa-miR-1-3p, hsa-miR-122-5p, hsa-miR-1256, hsa-miR-126-3p, hsa-miR-126-5p, hsa-miR-145-5p, hsa-miR-155-5p, hsa-miR-15b-5p, hsa-miR-17-3p, hsa-miR-17-5p, hsa-miR-21-5p, hsa-miR-221-3p, hsa-miR-222-3p, hsa-miR-23a-3p, hsa-miR-26b-5p, hsa-miR-30a-5p, hsa-miR-31-5p, hsa-miR-32-5p, hsa-miR-335-5p, hsa-miR-34a-5p, hsa-miR-373-3p, hsa-miR-98-5p
